Gene list: 18927283-Table2b
Species: Homo sapiens
Database: Harmonizome dataset GeneSigDB Published Gene Signatures
Study: PMID:18927283
Link: http://genesigdb.org/genesigdb/signaturedetail.jsp?signatureId=18927283-Table2b
Set type: PubMedID
Association: gene-PubMedID associations by PubMedID of publication reporting gene signature
Measurement: association by data aggregation

Genes (113):
ACHE ADAMTS12 ALDH1B1 ALDOB ANK3 ANPEP BOK C3 CA12 CAMK2N1 CCDC3 CDCA7L CDK5RAP2 CDT1 CEP250 CHI3L1 COX19 CPNE1 CRH CSMD1 CXCL3 CYP2B6 DNAJC5G DPM3 EIF2AK2
EIF3C ESF1 EXOSC4 FABP1 FANCD2 FBXW2 FIGNL1 FOXC1 FUS GINS1 GINS2 GPX2 GTF2F2 GTF2I H2AC11 H2AC18 H2AC8 HPGD HSD17B2 KBTBD2 KIFC3 KLHL24 KLK10 KMT2C KRT80
LAPTM5 LCMT2 LTBP2 MACF1 MCM10 MEP1A MEPE MMP1 MMP12 MRPL9 MRPS26 MS4A6A NFYC NGB NOP56 NPRL2 NUP153 OGN ORMDL3 PACSIN3 PFKFB1 PGGHG PHLDA2 PKP3 PLA1A
PPP2CB PRSS21 PSPH PTPN7 PYGO1 RAP1GDS1 RBM18 RFT1 RHOA RPL19 RPL39L RPL7 RPP25 RPP40 SCRN1 SHISA5 SI SLC6A15 SMAD6 SMC4 ST6GALNAC1 THRSP TIAL1 TIGD1 TNFSF13
TOP2A TPM2 TPPP3 TRAF6 TUBG1 UAP1L1 UBE2J1 UBLCP1 UGGT1 WFDC10B ZNF148 ZNF671 ZNF7
